Tapasin-ERp57 complex
Bos taurus, Gene Ontology annotations

Subunit of the MHC class I peptide loading complex (GO:0042824) (=PLC) involved in the assembly of the heavy-chain-beta2-microglobulin dimers of the MHC class I molecules that fold with eight to ten residue peptides in the endoplasmic reticulum. Required for the inhibition of the reduction of the disulfide bonds of the heavy chains and the assembly and stabilization of the PLC, suggesting it may play a structural rather than a catalytic role.

Identifier: GO:0061779
Parent terms: is a membrane protein complex; is a endoplasmic reticulum protein-containing complex; part of MHC class I peptide loading complex
Aspect: cellular component
Evidence codes: IEA electronic annotation

Genes annotated directly (2):
- PDIA3 (protein disulfide isomerase family A member 3): part of, IEA
- TAPBP (TAP binding protein): part of, IEA
